ETS2
Homo sapiens, Harmonizome dataset JASPAR Predicted Human Transcription Factor Targets 2025

v-ets avian erythroblastosis virus E26 oncogene homolog 2. This gene encodes a transcription factor which regulates genes involved in development and apoptosis. The encoded protein is also a protooncogene and shown to be involved in regulation of telomerase. A pseudogene of this gene is located on the X chromosome. Alternative splicing results in multiple transcript variants. [provided by RefSeq, Jan 2012] (NCBI Entrez Gene Database, 2114)

Link: https://ncbi.nlm.nih.gov/gene/2114
Set type: transcription factor
Association: target gene-transcription factor associations predicted using known transcription factor binding site motifs
Measurement: association by computational motif search

Genes (2228):
H4C15 ISY1-RAB43 SLC39A13-AS1 PPAN-P2RY11 MRPS34 TOMM6 TSPY10 H3C7 CT45A8 FRS3 TXN2 LIN9 POLR1D LY75-CD302 ZNF646 ZNF668 ZNF557 MBD3L3 LINC02762 ZNF101 ANKRD37 TMEM68 PMPCA ENTR1 MORN1
H2AC11 SHMT1 PRR20E GOLGA3 DDOST MPZL3 EXOSC4 SENP1 EAF1 WDR24 SLC25A32 ZNF514 STK36 TRAPPC14 SPNS1 UGGT1 MYBL1 PHB2 EMG1 TTF1 E2F4 SFSWAP POLR1B PLD3 NOC3L
VAMP7 KTI12 DDHD1 NLRP3 SH3BGRL AURKAIP1 VPS72 RPS19BP1 TRIM11 PSD4 PCDH10 GCC2 BCCIP PROC SND1 USF1 CT45A7 POLG2 LSM1 ARL16 THOC3 ARPIN-AP3S2 CREB3L4 SMIM44 ATP2B4
PEDS1 BORA TMEM107 MED26 SMIM29 DAZAP2 PDPK1 PMF1-BGLAP TRMT112 PRDX5 PDAP1 SPATA17 MTRF1L VPS52 RPS18 SLC35H1 BORCS8 XRCC4 TMEM167A CNBD2 FKBP1A SF3A3 SRRM2 ZNF384 IPPK
DDX49 ELOF1 ZNHIT1 RSL24D1 ARHGEF12 ACOT13 TDP2 ANKRD42 HTRA2 UNC45A UMAD1 UTP3 PTCHD3 ZNF564 RNF25 DRAM2 ARPC4-TTLL3 COX10 TSNAX ACAA1 EOLA2 ATXN2 GPX1 ZNF669 ITGB1BP1
UVRAG ABCD1 H2BC12 PARS2 OXLD1 CCDC137 DMWD EIF3J LPXN UBTD2 CCM2 AUP1 DCTN5 PALB2 TMEM11 ACSL4 TIMM23 NUDT1 MRM2 FAM149B1 ZKSCAN2 TTF2 PRR14 MED12 SLC38A1
CYB561A3 MTG1 SLC20A2 TMEM69 PCDH12 FBXO38 ADAMTS17 SNRPD3 GUCD1 SPATA2 TPD52L2 ZNF124 TTC13 ARV1 CT45A10 EPHA1 APPBP2 CAMTA1 CPEB1 YDJC MON2 PPP4C SLTM SERPINA2 DPM1
MOCS3 HORMAD1 MED14 MARK2 IL17RA PCBP4 NDUFA2 FAM110A PLEKHG2 SKAP1 VCPIP1 PCDHA4 PSEN1 INTS1 SMURF2 APRT FAF1 SNX14 BNIP2 TSTD1 FAAP100 HPS5 ORC5 CARD10 BUD13
VPS25 GTF2IRD2B PRKD2 PAPSS1 UROS JMJD8 BAG4 DDX53 ATG3 DPY19L3 PLIN4 UEVLD MISFA ADAMTS7 EIF5B ZNF133 CNRIP1 ABHD17A NPAS3 LDLR ACD PARD6A ERLEC1 FAM221A PTP4A2
HS3ST3A1 ENO3 MECP2 NOP16 HERC4 PANK3 TAF11L7 SYCP2 MZT1 SARS2 CALHM1 NRL ING1 ZNF7 MOCOS SNRPA CCDC125 POC1B-GALNT4 ZNRD2 PRICKLE1 NALF2 POFUT2 KCTD12 SLC7A6OS PRMT7
HOXA7 TMEM52 RIMKLA HARBI1 CDC25B CENPB REX1BD PTK2 MCFD2 TPTE2 PRRG3 FAM162B CNPY2 FCHSD1 MTMR12 POLR1A GRPEL2 MUL1 PYCR2 PLCXD1 APPL2 AKAP17A PRKAB1 MINDY3 AP1S2
GOSR2 FMR1NB CFAP73 ISG20L2 PRR3 SNF8 LIPT2-AS1 B9D1 SMIM26 CDC27 CZIB STYXL1 MEF2B BORCS8-MEF2B CDK17 KLRG1 BUD31 ERBB2 HSPA4 FKBP2 ZFP3 MDH2 DHX34 COX5B ZNF865
GOLPH3 PET100 NR5A1 PIGF ACTR1B RAMAC ZNF528 DHPS TADA3 PRELID1 RAB24 PRRG2 MRPL54 SUPT7L HOMER2 SNRPA1 TM9SF3 NEK7 POC1A ODAD3 TEX22 TEX10 TMEM230 EXOC5 CPEB4
RPL30 RCOR2 SAXO2 EFL1 LEPROT GTF2H2 CST11 RPL37 CHCHD2 TMEM258 FEN1 FADS2 NHLRC1 REXO4 SLC35E1 ARHGEF3 AVL9 MRPL33 UQCC4 APEX2 MRPL20 GABBR1 GPATCH11 PSMD7 DNAJC19
RIC3 PLA2G10 ATP5F1B ZNF414 FTHL17 TFB1M NCOA3 PSME2 DPP9 CAPZA1 VCP PTPRE KRABD2 RPS20 H2BC13 ULK4 C2CD4A SLC39A3 ADAT1 NOL9 CCPG1 PIERCE2 HEATR5B MLKL CYP4V2
FKBP15 SLC31A1 SLC22A23 ZFP91 CPTP INTS11 NBPF10 IL5 XPOT RPL29 NMBR VTA1 TMEM182 SLC67A2 KLHL34 SOWAHC SEPTIN10 MAPK8IP3 ST14 ZNF132 ARL2 LCA5L CFAP298 CFAP298-TCP10L CSNK2A2
ADPRS YKT6 FBXL15 TRNP1 OSR2 EMC7 PGBD4 C1QTNF5 ATP13A4 PCYT1A HIC1 FASN CSTF2 OTC RPGR GSTZ1 POMT2 TRAPPC10 ATP11A FBXO33 NCBP1 AKT2 KHDC1 PEX2 LSM14B
DIABLO TXNDC11 TMEM267 EIF2S2 TIMM23B ABCB9 KRABD5 CCDC171 WDR93 DEPDC1B CD2BP2 NOTCH2NLB AKAP9 IRF6 ATP9B JKAMP L3HYPDH GNAI3 IL20RA CCND2 NQO1 KRT3 CLOCK TUT4 NPPC
ZNF625 RAPGEF5 ZNF496 FBXW11 RORA MLLT11 NOL6 CRLF2 ADORA2B ANKRD10 RBL1 COQ4 TRUB2 SSH3 DNAJC5 CNOT10 ALDH9A1 METTL24 PXMP4 CD248 RNASEH2C PRSS50 ANKRD44 TMUB2 STIM2
STX8 CFAP52 ITGA7 ZMAT3 CUL4B CD207 OGFOD1 H3C13 NUDT21 TIMM10 SDHAF2 TSNARE1 TCF23 ACKR2 LCN8 H2BC4 ST6GALNAC4 NR2C1 TNFRSF1A MLXIPL MOSPD3 TMEM116 NAA10 ARHGAP4 GSTA4
AKR1B10 U2AF1 NPRL2 CYB561D2 NHEJ1 FBXO24 MIF4GD NT5C UXT MRPL13 DERL2 MB21D2 COX19 TUT7 RBM22 OSER1 HSPBAP1 SQSTM1 ARHGAP31 SESN1 CEP57L1 ZNF516 CCDC69 MRGPRG ANKRD17
NKAIN4 ARFGAP1 GPR63 DCUN1D5 MYO9B HAUS8 ADGRE1 MAGOHB H2AX GABPB1 SOCS4 PSMD13 SIRT3 BZW2 CSNK1G2 CDKL5 BCL11A WDR91 PRDX2 COX7A1 RNF103-CHMP3 GOLGA2 P3H4 ATG16L2 TGOLN2
MARCHF3 MAP3K13 ZC3H18 POLM VIPAS39 CCDC40 BRD9 TRIP13 RNF139 OPHN1 DYNLRB2 WDR83 SLC1A4 MYO10 SNX7 ZNF45 CSE1L PROB1 LEMD2 MIDN LIN7C MFGE8 PLXNA1 SMARCD2 MDK
HPS3 RPS17 CAMK2A CORIN CRYGB WDR90 OAZ1 JSRP1 RETN ZNF607 MRPL17 CNMD BLM HOOK3 MAN2C1 PRELID2 CGB1 DNAJC17 DHX33 FAM217B PPIB AKR7L SH3RF1 TTC39A KCNH8
LAPTM4A PLBD1 HGS CYB5A PCYT2 ZNF582 MAU2 TOP1 PDCD4 WEE1 NEDD9 RPS2 R3HCC1L DMXL2 SIGLEC12 PPY AGPAT2 SH3GLB1 IFIT2 MDM2 CHMP2A CARD16 ISYNA1 ERGIC3 RGS7
PLEKHF1 PPP2R3B SLC60A1 TRAF4 ITGB3BP LHFPL3 CD99 SEMA3D PRKCA CYYR1 IDH3G HIGD2A TYW5 TCEAL8 AIG1 TOR1AIP2 LINC02893 KIF11 IDE NIFK TMEM128 FBXL6 EML3 EPB41L2 TMED7-TICAM2
SLC25A35 MLIP HACL2 STARD4 NECTIN4 FBXO32 C2CD2L ELL BORCS6 CREB1 ILRUN RALGDS FBXL17 BTG3 CYFIP2 TPM4 ATP5F1E KIAA1549 IP6K1 NOL4L SLC25A6 TUBB8 TUBB8B ELAPOR1 CFAP276
PIGU TCEAL6 PCIF1 ZNF517 NANOS2 PRKD3 RDM1 GCLC PDHA1 OGFOD3 DBNDD2 ZNF682 MPPED2 AGMAT PTPN3 PALM2AKAP2 NAAA UBA6 LZTR1 SERAC1 GTF2H5 PTPN7 TBC1D7 NR4A2 ENOX1
FOXF1 HSF5 MAN1B1 ICAM3 SRPRA SAMD3 TMEM200A RSAD2 RABL6 ST8SIA6 AK8 CLTC SEMA4A CNIH3 PDZD4 DHRS3 EMC8 AK1 TSLIG1 RBBP4 QKI TACC3 ZBTB12 CHAMP1 OLIG3
PARP4 STK33 RPUSD1 ZNF816-ZNF321P LPAR3 DNAJB12 TRIQK CDKN1C ADAM8 TBC1D2 SPPL2A KCNK6 PTGS2 GSR ANXA11 SNX31 CAMK2B DUSP12 LIAT1 TMEM131 MVP CDK7 RABEPK MPG TVP23C-CDRT4
NUP58 FLRT2 ARHGEF1 TMED9 LARGE1 SNX33 TOP2A PKMYT1 NRAS YJU2 POC1B PTAFR UBL4A OGFOD2 TAF1L PPIL3 DGKA ZNF12 PPP1R15B FAM32A GPATCH2 EDRF1 TNPO3 PAFAH1B2 UBXN2B
MDM4 TSSC4 SENP7 TMEM38A COX17 NXT2 MRPS23 GEMIN8 CLCN6 MTHFR DMAP1 TAF1D MED17 SNAPC5 HELQ MRPS18C ANGPTL6 TPGS1 TP53RK POM121C MPLKIP HS3ST4 KLC3 TEX13C SMIM7
NAA60 UNC50 COA5 CHID1 DLL1 XAB2 SASS6 TRMT13 METTL25B ATP7A PGK1 ZBED8L RPS6KC1 GZF1 B3GALNT1 PDZD11 MSH3 DHFR BLOC1S4 CYB561 CSPP1 ARID2 TMEM161B MRPL10 LRRC46
VGLL2 WDR1 DAXX ARIH2 ASB6 NDST2 RTF2 EIF1AD CARS1 SLC34A1 ESRP2 COG3 IMMT BOD1L1 CPT2 MTG2 HSPBP1 MLYCD ZNF407 SETD2 GTF2F1 ZBTB6 FAM228B SF3B6 ZSCAN18
EEF1D TRIM4 ACVR2A KCTD5 AFG3L2 EYA3 COPS7A BBLN ZNF202 CDK20 TNRC6C UFD1 FIZ1 NFS1 ROMO1 SMIM15 SLC33A2 ZNF768 TRIM21 ZNF79 THADA TMED5 HMGXB3 SDF2 BLZF1
TAF1A P3H1 MSX1 TRIM5 OR56A3 MRPL40 DHX38 PHLDB3 ZFP69B TTLL13 PNPLA4 AP1M1 LMNB2 TASP1 SLC9A8 FAM76A CEACAM18 PABPC4 TAF1C ZNF462 BNC1 KBTBD8 ZNF581 ZNF580 RASGRP2
TNRC6B RPL13A ERMARD DYNLT2 TUBB4B CHERP ZCCHC9 EIF2A DMTF1 PNMA6E ZFP92 TMEM186 UBA52 CCDC136 FHOD1 PEF1 MRPL24 ZNF117 ERV3-1 AZIN2 ATP5PD GGA1 MFAP1 EIF4ENIF1 RBM28
TRMT6 MBD1 FBXO3 STIL ZNF251 CCDC122 CPSF3 GFM1 CDKL3 FBRSL1 NLRP2B SRP14 MKRN3 TRAF7 RPS14 PCED1A CSNK1G1 KLF18 SUDS3 DENND4B STK31 SEC61G CSTF2T OSGEPL1 YIPF3
DDX56 CA13 RBIS ATP6V0A2 ITM2C APOO ETFB ZSCAN10 ZNF148 NTAQ1 PIK3C3 IL37 RBM17 POGK TATDN1 MGST2 PUDP PROSER3 HSPB6 TBC1D15 RRN3 LRP3 RMP64 CELA2B SNRPG
FASTKD4 ZNF334 ZNF775 ZNF195 ILKAP VPS16 TMED3 SLC25A21 PDCD11 ATP5MK CCZ1B NOP53 ZNF596 TOE1 ANLN RPS4Y1 NUDT13 LRIF1 TTC4 MBOAT7 DTD1 SSR2 MANEA INVS QRFP
RPP21 TFIP11 DSCC1 RTL8A PHF1 CENATAC PPP4R4 TCEANC ZNF518A SLC4A7 MTERF4 ARL10 SERPINA9 PRKAG2 KCNG4 ITPRIP MIMS1 RNMT SON KDM5C SNX16 FTCD COPE CFAP69 EXD3
NOXA1 NBPF12 BBIP1 CLBA1 ESYT2 MYH7B PRNP CPEB3 FNDC10 MAPKAP1 KCNK13 H2AC19 CHMP1B TREML2 AP4E1 REXO1 PPP1R35 NUP54 KRT8 ZNF416 TCOF1 PCDHGB2 OR9K2 SLC2A1 TARS1
GRK5 TIMCC RNF115 KLHL18 CAPN10 IGBP1 PSMC6 PEX5L KIF2A INHA SLC35D3 LY6H PDE6D CDH2 RPE MLLT1 COMMD8 EMC3 LYSMD1 HSD11B2 BEX2 TRPM7 CDX1 DEPDC7 SP4
P2RX5 AURKB HGH1 NAA20 LRP2 SAMD11 SHISA5 ZNF519 HSP90B1 MTMR6 GTF3C3 SNX19 HERC2 ZFYVE27 PDSS1 DGCR6L HIPK1 ZNF579 ATP5PF THBD FLOT2 MCC NDUFAF8 ADAD1 DYRK1B
SPMIP1 RAD23A SENP5 MAPK8 GADD45GIP1 MKRN2 GLS2 ROM1 TRIM61 AVPR1A ALKBH2 ZDHHC4 UBE2Z ZNF724 CCDC88C FAM114A2 MFAP3 FNDC3A TTR ANKHD1-EIF4EBP3 UQCRQ GDF9 UBL3 BMPR2 ZC2HC1A
SNAI1 CDK13 ZDHHC14 COQ10B ABCB7 UPRT TUBGCP6 SLC38A10 IL17RE THAP7 CENPC AMMECR1L UTP18 SLC35E2B RPL7L1 RGL2 AP3S1 ATG12 SLC75A1 NUP43 SLCO4C1 ZNF91 FBXO2 NGDN MAGEB6
MBTD1 CLPP ELMOD2 CCDC126 H6PD ZNF43 PPP2R5E TRIP10 MRPS33 ZDHHC23 ZFP69 HIKESHI POPDC3 NAGLU STK39 MRPL36 TP53INP1 GMIP ASB1 GPATCH2L SNRPD2 METTL5 ZNF550 PCGF5 SCRN3
CIRSR INPP5F LYPD6 DNAJC1 NXNL2 DENND6A CDCA5 ZFPL1 TRIM16 SLC10A3 RETSAT ZNF672 PPP1R12A STEAP1 TIMM13 ACBD3 PARP1 ABCF1 HIGD1A FBXO8 CMAS OCEL1 XPO6 TMEM42 BBS10
ATF6B CPSF7 POLRMT ACTR2 LONP2 IFFO2 ZNF277 GAK EIF3A CCNL2 MMRN2 RXFP4 CYP2A7 SNTA1 PGGT1B KAT7 CRYL1 POLR3GL ANKRD34A HIVEP3 TMEM74B FRMD4A MCU PPEF1 SPATA1
UQCRB DIS3 TAF8 CSDE1 ANXA6 ACAA2 KRABD4 AKT1S1 EXTL2 SLC30A7 DNAJC28 BRSK2 CCDC18 NUP50 SLC1A5 CBX8 RFC2 USP3 SCN11A WDR48 TUSC1 ZNF335 CNTRL GMCL1 GMFB
SIKE1 TF KMT2A GH2 RANBP1 ZSCAN30 FBXL18 MRPL18 TCP1 ZNF324 NCDN PPHLN1 YAF2 ZMPSTE24 VTI1A EPN1 ZFP28 PDHA2 ZNF208 ZNF728 MCRIP1 KRT27 TMEM35B NCBP2 NCBP2AS2
EIF4A2 GHITM SUPT16H MTBP MYOZ1 SCFD2 EMILIN3 DAAM1 TUG1 ADAMTSL5 NAIF1 SLC25A25 MAP3K7 NID1 PSMD6 YAP1 THSD8 FAM117A PNPT1 RPS12 CCDC82 JRKL DEFB1 TREML1 SPAST
DEPDC4 NKX2-8 LAMTOR4 SLC46A2 PEX11A CCNQ ZSWIM6 TBCB FAM120C ENOX2 GCC1 RASA3 AVPR1B PLEKHH2 FIBCD1 WIPI2 CHMP4B SCLY MAP4K4 RFPL4B TECPR2 CINP PRPF6 TNIP2 SELENON
KRT84 ABHD15 FBXO22 NEMP2 DHX36 IMPA1 TUT1 FAM90A10 ADGRF3 IL27 ARAF FRMD1 TUBG1 ARHGAP30 MOGS SSU72 GART PCMT1 KIF9 COL22A1 FOXN2 PIGS ADPRM RNF6 ELOA2
FAM174B PHF7 UBE2B PRP4K MOGAT2 GLYAT PRKCSH PIP4K2B PTGES3 ZNF213 ERLIN1 PIM2 DOCK5 ZNF417 SDAD1 TMEM61 TAF10 XCL1 RLIM PCDHGA4 SLC25A2 DHDDS PTPN18 MORN3 ARSA
ARHGEF25 MAP3K12 PHPT1 MORC3 COX20 ARHGDIB FAM163A ZNF708 IFFO1 PPIG H2AB2 COX6C IER3IP1 ARFRP1 CTDSP1 ERN1 GLDC RUVBL2 ZCCHC10 CCDC150 ATP6V1H NRGN CLEC4D B3GALT6 ITSN2
LILRB5 GDNF VCPKMT LPIN3 ZDHHC6 SEC22B CXCL16 SLC25A1 SFRP1 SPG7 PLPP2 FAM47A ADCY8 INTS4 KNOP1 SLC33A1 SLC25A15 INTS6 NDUFA12 RRP15 ZNF511 TUBA3C LAMA5 VMA22 EEF2K
TTC33 PTGES2 DGUOK NTSR1 ATP13A1 GPR108 PKP2 KCNMB3 HS3ST1 MIER1 DNAI4 RSRC1 RBBP7 SRSF2 ARHGDIA PDE8A VMO1 TAX1BP1 INCENP STK4 SAR1A LRRC27 STK32C ASPSCR1 GPBP1L1
NOTCH1 RPUSD3 SHISA2 FBXO41 PAOX RBMXL3 SMIM8 MLLT6 MRPL53 TMEM179 CLIC3 PUS7L MYCBP FBLL1 SF3B5 SH3BP5L IQSEC1 SH2D6 SF3A2 NAIP SEPTIN1 TBP TRMT5 ATF4 SCARA3
SRMS DEK NKAP CDKN2AIP MCAT MOB1A ZNF44 FAM131B TMEM256 TTC8 CTDSP2 ZNF737 MAN2B1 TTC16 DEFB123 DDX42 REPIN1 SYF2 PCLO SIX2 ERAP1 RMC1 ANKRD18A CHPF2 MMAB
MATCAP1 XRRA1 SPCS2 CR1 PIGB TNFSF13 XKR7 AKR1D1 C2CD4C TDRKH FANCL CDYL2 TMEM229A AK9 TRAPPC1 CNTROB OR4N2 ASPHD2 ADAM23 GPS1 PAIP2B IKZF2 GTF2B PIANP RPL15
SDHAF1 METTL8 DDX55 KIR3DL1 KIR2DS4 KCTD1 NAXD FAM90A1 FKBP10 AK3 TEPSIN NICN1 SCGB1A1 CES2 CIAO2B SLC25A30 MAPK1IP1L ARID5B KXD1 LYRM2 GK PRLR PDE10A BICDL2 UBOX5
PHF21B ANKRD53 TRIM27 CHST3 GTF2A2 HNMT TARS2 PTGR1 MIEF2 ZNF841 ZNF432 PIAS4 DISP2 SCNN1G SLC26A5 TEAD1 OPA3 ZNF644 MSH4 EPS8L2 SUGP1 STIMATE STIMATE-MUSTN1 TSPY4 TSPY9
RPF1 GALK1 SFPQ KIR3DL3 RNFT1 GPR37 MRTFA PCDH20 BIN3 FBXL4 ELOB H2AC4 CRY1 PFN4 PITPNB CDKL4 ACAD8 MICU1 ARID3C MYO7A CYP51A1 SIGLEC14 SIGLEC5 MANSC4 GAPVD1
ISCA1 XPNPEP1 CPAMD8 STEAP4 KANSL2 KRTAP3-2 TMEM203 ZNF544 SERPINI1 PDCD10 ALG3 EEF1AKMT4-ECE2 EEF1AKMT4 IGF2BP2 GJB7 KLF16 PCNP TNFRSF18 DOHH PARP12 KRTAP5-11 KPTN MNX1 RHOC ZNF223
TENT4A EPHX1 ZNF562 HAUS5 RPS6KA4 ZC3H4 KCNH6 PLD2 HCN1 PDXK RB1 MBTPS2 STAMBP ZFP36L1 CYP4B1 OLFML2B NDUFAB1 MRPL32 RAB6A KRABD1 TBC1D10C ARMC12 GOPC CT45A5 METRN
MRPL39 GLRX3 RAD51AP1 ACAD10 C6orf89 CENPT PSMA5 PLA2G3 ALG9 TIMM17B TACR1 MCUB NNAT QRFPR SMUG1 TPPP2 NOLC1 GBA2 H2AC12 ACTBL2 LHB RHPN2 ADIRF KRTAP5-3 RDX
DDAH1 S100A13 CCDC30 ABAT ZXDC DUSP21 SLC37A1 ICA1L CDH24 VEGFC ASXL1 LMO1 ZNF284 PITPNM2 G6PC3 ZNF337 ZBTB7C CYREN NANOS3 TMEM214 OS9 GID4 ATPAF2 LENG9 SLC25A22
EIF4G3 DNAJC11 GGCT RASGEF1C S100A6 MSH2 ADAMTS14 CCDC85A UBE2G1 ZNF260 OAS3 SDR42E2 HFM1 GNPDA1 ANAPC2 PCBP1 TGFBR1 ARAP2 FOSL2 KRTAP26-1 ALOX5 CENPK PPWD1 ATXN3L GTF2H1
C1D TMEM276 ANGEL2 SPATA25 ARMC7 SAMD4A KLHL3 ZNF641 SLC48A1 GM2A FCN1 MYCBPAP R3HDM4 OR10Q1 POU4F1 SUGT1 CAMK2D WBP1 TMEM222 ANG DGAT2L6 UNC79 BTBD7 PIK3R2 TAF6L
FGF22 ZNF710 FCRLA DNAJC30 BUD23 COPS3 SOX15 STT3B GNG11 PDCD7 PDCD2 BARD1 EPS15L1 NHLRC3 COPS6 TIAM1 ACE SOCS3 EOMES MRPL41 PRG2 SRRM5 STK24 DNAJC27 POFUT3
PRR23B THOC2 PLXNA2 RFC4 NACAD RNF227 LRRC8C-DT NKAIN1 SHOX2 ATXN7L3B PKNOX1 CCBE1 GPR152 CABP4 ANTXR1 ZNF48 SELENOS ESYT1 ZC3H10 SAMD8 HYOU1 ADO UBFD1 AP1B1 EARS2
ELF3 RSPH1 SERPINB1 TAF9B NOL10 LMBR1L DYNLT2B ZNF347 GPIHBP1 MUC5B SLC16A3 ZNF821 RTL1 WDR55 TTC23L MAST4 UTF1 TRIM62 ADA ABCA2 ACOT7 NEDD4L ZNF232 TYROBP PYGL
ZBTB2 FOXL2NB INIP CHST1 HADHA CARD19 MED23 ENPP3 PIK3R1 CDC42BPA FAM161B TLN1 SH3BP1 MTMR10 WNT7B FGD2 TRANK1 RNF122 SELENOO SSTR3 YWHAZ CCDC102A SMARCA4 AREG FBXL19
PKD2L1 DALRD3 CNKSR1 PCGF6 RBP1 HERPUD1 NTAN1 NCK2 MYO9A GRM4 FAM221B TMEM276-ZFTRAF1 NPDC1 MARK3 ANAPC5 SHISA6 RNF34 GTF2A1 FOXD2 GALNT15 GTPBP8 MTNR1A USP48 CPT1C ADAP2
TEFM UBE4B HEATR5A BYSL HMX3 KIF17 CORO1B MCM6 GRB10 CCNE1 B4GALT5 GCA SIX5 FABP7 CCNO SPTBN5 EFNB2 NSMCE2 WASHC5 TCERG1L NKAIN3 MDN1 COG8 CDH15 APBB2
DLGAP4 SF3B4 DYRK3 CCDC14 TAF11L13 TAF11L6 TAF11L3 TAF11L4 CLSPN CNOT1 LFNG TIMM44 TPBGL PDE1C CAPRIN2 GET3 IRX5 TENM1 AP3M1 IGHMBP2 ZNF878 RBM4B RND2 YME1L1 VAT1
MRPL55 CHSY3 FAM237A SLC22A3 NKD2 SAMD14 SERINC3 SLIT3 RSBN1L HES2 ESPN CFAP57 IFNGR2 CLDN34 PARP2 IL7 RBMX TMEM106A TELO2 SART3 MGAT5B WDR19 GOT2 DLGAP1 ZP2
PASD1 SYPL1 GJD3 SACK1A STBD1 SLC49A3 MT1X MCUR1 CCDC97 LRCOL1 GRID1 GDPGP1 SCGB1D1 DEDD GABRB2 MAGEL2 BIRC6 ABHD8 PIKFYVE LMAN1L ZNF541 H2BC21 ADAM29 DNAAF2 KRT79
IFI27 CLIP4 OLFM1 POLR2M BIK NEURL1 GPR31 SDK1 RAD9A RHCE SLC6A8 RINL LCN9 ZNF487 TNN ATG13 ZNF816 ACTN1 ZC3H8 ICAM1 TBC1D2B SH2D7 ZNF584 IKBKE CDK5
CEP70 CIDEA TBC1D9B RLBP1 ZNF556 OBSL1 SMCR8 TOP3A CYP4F11 ENTPD6 YIPF4 PSMB8 MTPN EZHIP DNTTIP2 GPS2 PIK3CB ZNF319 FBXW2 NAT8 HNRNPH2 ACACA TADA2A LRRC73 ADM
MALL PON2 CCNL1 CEACAM20 TCEA1 INO80C RIPK4 SERINC5 TOPBP1 FOXRED1 RAB28 EFCAB11 TDP1 KDM6B SGMS1 C1QTNF12 SCAF1 CDKN2C PLA2G4C HAS2 ALDH1B1 MYPOP CCL5 ANPEP TSR3
GNPTG B4GALT4 CMC1 PCSK5 CTCFL UROC1 CASTOR1 SDF2L1 HOXC10 NCOA5 NSMCE4A PRR5-ARHGAP8 LETM1 SLC25A53 C1QL4 ATOH7 PPFIA1 SLC9A3 NACC2 RFX4 MALT1 ITIH5 MICU2 MFSD6L CACNA2D2
GIGYF1 SIRT2 KBTBD12 GRK6 TMEM240 PROK2 PTK2B USP33 NR2C2AP SRF PXDN BIRC2 WT1 RASEF RUVBL1 FZR1 SPG11 FOXA1 LBHD1 DBX1 ANKRD13B GPR149 IL13RA2 SPRR2F SBNO1
TULP3 LMBR1 RTRAF FASTK SEC11A IL17C RBPMS2 SRP68 OR56A5 SCAF4 RBM20 MCOLN2 SYN3 MEST MIA3 RHOQ RSF1 AAMDC DDB2 CATSPERQ FAM168B HECTD1 VOPP1 HPS1 ZNF99
METTL13 SMC1A DNPEP ABCC6 MBOAT1 TGDS PRSS55 CD7 PEMT ZNF746 HSD17B3 PITRM1 GPR55 DDRGK1 VPS4B PPP3CB ANKRD35 NETO2 RAB29 HOXB4 TMTC2 G0S2 PIEZO1 SUCLG2 MACO1
WASHC1 MLF2 ETHE1 PRKAG3 CACNA1E COL25A1 SLC17A7 FOXP4 SMIM12 USP38 DELE1 TBXAS1 ZNF248 RFPL3 LRRC37A3 GAS2 FANCF KCTD15 PSMA8 PDS5A PIPOX ETV1 B3GAT3 ZNF622 CYP26B1
QSER1 MMP28 SERTAD4 PTPN12 BCL2L2-PABPN1 HILPDA FRAT2 IRF2 FARS2 LYRM4 ERICH3 STAU2 PABPC4L F2R TTC31 UBE2K MRPS2 BLTP2 YARS2 ZNF57 SLC5A8 ZNF786 RAB40C TFCP2L1 LRRC58
OR6C2 ARID4B IL20 FERRY3 RUSC2 KRTAP4-3 NKG7 RPH3AL UCN SLC25A17 PLEK2 RBM33 USP6NL F8A3 KRT2 SRRD HPS4 YIPF6 MPPED1 NUDT18 MINDY4 SKOR2 PKP3 TNNI3 ST6GALNAC1
FAM187A PLCD1 THAP10
